Relations of Homo sapiens ZNF564 in curated interaction databases, through Pathway Commons

ZNF564 interacts with ALAS1 (IntAct/BioGRID) [PMID 25416956, 32296183]; CALCOCO2 (IntAct/BioGRID) [PMID 25416956]; CARD10 (IntAct/BioGRID) [PMID 32296183]; CBY2 (IntAct/BioGRID) [PMID 25416956, 32296183]; CCDC125 (IntAct/BioGRID) [PMID 32296183]; CCDC136 (IntAct/BioGRID) [PMID 25416956]; CCDC85B (IntAct/BioGRID) [PMID 25416956]; CCNDBP1 (IntAct/BioGRID) [PMID 25416956]; CEP70 (IntAct) [PMID 30886144]; CUL3 (BioGRID) [PMID 35563538]; FHL5 (IntAct/BioGRID) [PMID 32296183]; GOLGA7B (IntAct/BioGRID) [PMID 32296183]; GOPC (IntAct/BioGRID) [PMID 25416956]; GPR156 (IntAct/BioGRID) [PMID 28514442, 33961781]; HSF2BP (IntAct/BioGRID) [PMID 32296183]; KRT31 (IntAct/BioGRID) [PMID 32296183]; KRT40 (IntAct/BioGRID) [PMID 25416956]; KRTAP10-3 (BioGRID) [PMID 25416956]; KRTAP10-7 (IntAct/BioGRID) [PMID 25416956, 32296183]; KRTAP10-9 (IntAct/BioGRID) [PMID 25416956]; KRTAP2-3 (BioGRID) [PMID 32296183]; KRTAP2-4 (IntAct/BioGRID) [PMID 32296183]; LDOC1 (IntAct/BioGRID) [PMID 25416956]; LIMS1 (IntAct/BioGRID) [PMID 32296183]; LMNA (IntAct/BioGRID) [PMID 32296183].
ZNF564 interacts with LTBP2 (BioGRID) [PMID 33961781]; MAGEA1 (IntAct/BioGRID) [PMID 25416956, 30886144]; MDFI (IntAct/BioGRID) [PMID 25416956, 32296183]; MEOX2 (IntAct/BioGRID) [PMID 25416956]; MID2 (IntAct/BioGRID) [PMID 25416956, 32296183]; MRFAP1L1 (BioGRID) [PMID 33961781]; MTUS2 (IntAct/BioGRID) [PMID 30886144, 32296183]; NDUFB7 (IntAct/BioGRID) [PMID 32296183]; PLAGL2 (IntAct/BioGRID) [PMID 32296183]; PNMA1 (IntAct/BioGRID) [PMID 25416956]; PPP1R16B (IntAct/BioGRID) [PMID 28514442, 32296183, 33961781]; PRKAR1B (BioGRID) [PMID 33961781]; PRKN (BioGRID) [PMID 35509820]; REL (IntAct/BioGRID) [PMID 25416956]; RPGRIP1 (IntAct/BioGRID) [PMID 25416956]; TADA2A (IntAct/BioGRID) [PMID 25416956]; TRAF1 (IntAct/BioGRID) [PMID 25416956, 32296183]; TRIM23 (IntAct/BioGRID) [PMID 25416956, 32296183]; TRIM28 (BioGRID) [PMID 33961781]; TRIM41 (IntAct/BioGRID) [PMID 25416956].